Organism: Homo sapiens
Source: Enrichr library Virus-Host PPI P-HIPSTer 2020
Set type: human proteins that interact, or are predicted to interact, with a virus or viral protein
Resource: http://phipster.org/

Genes (389):
PLK1, BRCA1, AGAP3, ASB4, RSKR, USH1G, TNNI3K, MAPK1, MAST1, PAK1, DCLK3, MIB2, CAMTA1, POTED, ANKLE2, LATS1, DZANK1, PRICKLE2, AGAP2, ANKRD20A2P, Q5T2P9, PPP1R16B, RELB, MIB1, ANKRD22,
PPP1R12C, GRK1, NOTCH4, ACAP1, ANKRD30BL, NFKBIA, MAST3, DCLK1, CLPB, A8MYG8, ANKRD26, YWHAB, ANKRD20A3P, PRKACA, ANKIB1, ANKS4B, TUBB4B, STK25, MINK1, CLIP3, TUBB3, ANKRD20A4P, OTC, ANKRA2, ANKK1,
MAPK8, KALRN, ANKRD34A, ANKMY1, ANKFY1, AKT1, BCL3, GABPA, PSMD10, PLK3, MAP4K1, YWHAZ, ANKRD35, FANK1, ANKRD7, RBPJ, CSNK2A1, CDK9, KRIT1, GABPB1, ANKRD39, AURKC, SBK2, ANK1, REL,
AGAP1, ESPNL, PAK3, EHMT2, ABTB3, PSKH1, TP53, CASP8, PAK2, ETS1, ZDHHC13, MIF, TUBA1C, ANKRD10, CASP14, PSMC1, CTTNBP2, DGKZ, ANK2, BANK1, PRKCQ, TRPC6, NFKB2, ANKRD23, ASAP1,
SOWAHC, PPP1CA, ANKRD20A8P, ASB10, DAPK3, Q5SRD3, NOTCH2, ANKRD63, ANKAR, CDKN2C, PIM2, MYO16, TUBB6, ARX, POTEM, PRKACG, NEK10, CASP7, PRICKLE1, ANKRD1, ANKRD42, KANK2, MPHOSPH8, PRKG2, AURKA,
ASB6, TNIK, AGAP6, PLK2, ANKRD28, ASB15, TUBA8, SRC, POTEH, ANKRD54, ANKRD61, CDK4, ERG, SOWAHD, TRPV5, KANK4, BARD1, CDKN2D, NFKBIE, MAPK14, AGAP4, POTEA, NFATC1, ANKRD49, PSMD1,
GRK2, ANKRD6, ANKRD2, ANKRD36C, ASB14, PDPK2P, TRPC5, CAMTA2, ANKRD34B, SLF1, PPP2CA, ASB2, POTEF, NIM1K, NOTCH3, CASP2, ANKRD33B, ANKRD16, YWHAQ, RIPK4, ACBD6, ANKRD62, ANKRD18A, POTEE, TRPC7,
ANKDD1B, NUDT12, TUBB2A, POTEB, ACAP3, ASZ1, ANKRD30B, STK4, ANKRD13B, A8MQB9, TUBB, POTEG, OSBPL1A, ANKRD52, ANKRD36, ANKRD20A1, FN1, MAP3K1, NOTCH1, ABTB1, DYRK2, PRKCE, TUBA3E, CILK1, ESPN,
CASP4, ABTB2, DAPK1, RAI14, CASP3, TRIM28, PRKY, CASP9, SHANK3, ANKRD40, POTEB2, ANKRD31, LRRK2, BCOR, IBTK, KIDINS220, ANKMY2, ANKRD46, YWHAG, ANKZF1, CASKIN1, AKT3, ANKRD13C, ANKRD24, ASB13,
ANKRD60, ANKRD19P, FEM1A, ETV5, HACE1, ANKRD26P1, HIPK4, RPS3, PPP1R12B, CDKN2A, CSNK1D, NFKBID, UACA, TNKS, PHKG1, RNASEL, CASP10, YWHAH, FEM1C, AGAP7P, PRKACB, ANKRD55, TRPA1, ANKS1A, ASB18,
PLK4, ANKLE1, VCAM1, CCDC144A, ANKRD11, ANKRD34C, GIT2, TUBB2B, CDKL1, TUBA3C, TUBA1B, ASB3, GRK6, POTEC, PPP1R27, APP, NFKBIB, TANC1, AGAP11, RELA, TUBA4B, PNCK, NFKBIZ, MYO3B, INVS,
OSTF1, GRK5, ASB7, SFN, HECTD1, TNKS2, MAPK3, ANKRD30A, ANKS6, HSPA4, SNCAIP, PRKCH, ANKRD33, ERBB2, ANKRD37, TRPC1, ANKS1B, ANKEF1, ASB1, TRPC4, RPS6KA1, MAP3K13, PLA2G6, CDK20, PRKCA,
CLIP4, SRPK2, KANK3, ANKRD17, ANKDD1A, YWHAE, CDK11B, CDK11A, ZDHHC17, PPP1CC, NEK6, STAT3, CSNK1A1, PPP1R13B, ANKRD65, MTPN, ASB12, ANKRD27, ANKRD20A5P, MAPK6, ANKRD13A, TUBB8, TANC2, NFATC3, CDK2,
TEX14, NUAK1, STAT1, ANKS3, CASKIN2, FEM1B, ANKRD53, ANKRD36B, KANK1, ANKRD18B, ANKRD50, EGFR, TRANK1, TUBA1A, GPANK1, TRPV6, EP300, PPP1R12A, ASB11, PPP1R16A, STK32A, GRB2, ASB16, ASPG, ERBB4,
POTEI, UBC, ASB8, CDC42BPG, BAG3, ILK, ANKRD29, PDPK1, BCORL1, ANKRD9, CDK6, LRRK1, TUBB4A, ANKHD1, PRKAA1, MELK, CDK1, ESR1, POTEJ, ANK3, ANKRD44, ANKRD66, ACAP2, GSK3B, AGAP5,
PRKCD, PRKCI, PPP1CB, EHMT1, GABPB2, NFKB1, ERBB3, ASB5, DGKI, SHANK1, CASP5, CDKN2B, ASB9, MAPK13

Gene list: Vaccinia virus Ankara 72.4k ankyrin repeat protein f2
